CDP-glycerol diphosphatase activity
Macaca mulatta, Gene Ontology annotations

Catalysis of the reaction: CDP-glycerol + H2O = sn-glycerol 3-phosphate + CMP + 2 H+.

Identifier: GO:0047734
Synonyms: CDP-glycerol pyrophosphatase activity
Parent terms: is a pyrophosphatase activity
Aspect: molecular function
Evidence codes: IBA biological aspect of ancestor; IEA electronic annotation

Genes annotated directly (1):
- ADPRM (ADP-ribose/CDP-alcohol diphosphatase, manganese dependent): enables, IBA; IEA
